gmeb-1 (SAND domain-containing protein) (part 1 of 2)
Caenorhabditis elegans, GTRD 18.06

Method: at least one ChIP-seq meta-cluster of the factor in the promoter, -1000 to +100 bp from the transcription start site

Bound genes (4294):
21ur-10044, 21ur-10121, 21ur-1019, 21ur-10250, 21ur-10291, 21ur-10364, 21ur-10433, 21ur-10477, 21ur-10547, 21ur-1058, 21ur-10581, 21ur-10615, 21ur-10649, 21ur-10811, 21ur-10851, 21ur-10890, 21ur-10901, 21ur-10927, 21ur-10941, 21ur-11069, 21ur-11090, 21ur-1113, 21ur-11151, 21ur-11152, 21ur-11194,
21ur-11261, 21ur-11359, 21ur-11384, 21ur-1139, 21ur-11431, 21ur-11529, 21ur-11557, 21ur-11559, 21ur-11631, 21ur-11678, 21ur-11680, 21ur-11705, 21ur-11836, 21ur-11848, 21ur-11937, 21ur-12080, 21ur-12086, 21ur-12119, 21ur-12120, 21ur-12218, 21ur-12279, 21ur-12311, 21ur-12331, 21ur-12378, 21ur-12380,
21ur-1242, 21ur-12452, 21ur-12485, 21ur-12496, 21ur-12499, 21ur-1261, 21ur-12668, 21ur-12748, 21ur-12756, 21ur-12759, 21ur-12798, 21ur-12807, 21ur-12852, 21ur-12881, 21ur-12937, 21ur-12952, 21ur-12960, 21ur-12994, 21ur-12998, 21ur-13, 21ur-13029, 21ur-13138, 21ur-13177, 21ur-13200, 21ur-13202,
21ur-13226, 21ur-13227, 21ur-13241, 21ur-13253, 21ur-13256, 21ur-13268, 21ur-13301, 21ur-13318, 21ur-13331, 21ur-13371, 21ur-13424, 21ur-13444, 21ur-13467, 21ur-13468, 21ur-13577, 21ur-1359, 21ur-13616, 21ur-1368, 21ur-13723, 21ur-13751, 21ur-138, 21ur-13808, 21ur-13816, 21ur-13946, 21ur-13979,
21ur-14023, 21ur-14027, 21ur-14033, 21ur-14053, 21ur-14054, 21ur-14129, 21ur-14135, 21ur-14200, 21ur-14252, 21ur-14295, 21ur-14312, 21ur-14318, 21ur-14482, 21ur-14492, 21ur-14513, 21ur-14672, 21ur-14678, 21ur-14704, 21ur-14718, 21ur-14724, 21ur-14804, 21ur-14864, 21ur-14906, 21ur-150, 21ur-15008,
21ur-15011, 21ur-15024, 21ur-15099, 21ur-15103, 21ur-15210, 21ur-15409, 21ur-15419, 21ur-15452, 21ur-15522, 21ur-15588, 21ur-15595, 21ur-1645, 21ur-168, 21ur-1815, 21ur-189, 21ur-1908, 21ur-192, 21ur-1984, 21ur-206, 21ur-2138, 21ur-2168, 21ur-220, 21ur-2239, 21ur-2296, 21ur-2298,
21ur-2361, 21ur-2376, 21ur-2462, 21ur-2469, 21ur-2480, 21ur-2485, 21ur-2513, 21ur-2599, 21ur-2635, 21ur-2764, 21ur-2771, 21ur-2834, 21ur-2888, 21ur-2987, 21ur-3044, 21ur-3045, 21ur-3132, 21ur-3147, 21ur-3150, 21ur-3160, 21ur-3250, 21ur-3285, 21ur-3369, 21ur-3510, 21ur-356,
21ur-3625, 21ur-3653, 21ur-3758, 21ur-3796, 21ur-3824, 21ur-3995, 21ur-4100, 21ur-4109, 21ur-4225, 21ur-4291, 21ur-434, 21ur-4427, 21ur-4440, 21ur-4612, 21ur-4616, 21ur-4820, 21ur-4887, 21ur-4977, 21ur-5026, 21ur-5152, 21ur-5229, 21ur-5237, 21ur-5279, 21ur-5354, 21ur-5470,
21ur-5528, 21ur-5535, 21ur-5541, 21ur-5629, 21ur-5640, 21ur-5716, 21ur-573, 21ur-5743, 21ur-5744, 21ur-5791, 21ur-5873, 21ur-6072, 21ur-6093, 21ur-6138, 21ur-6144, 21ur-617, 21ur-6245, 21ur-6356, 21ur-6465, 21ur-6489, 21ur-6496, 21ur-6544, 21ur-6581, 21ur-6681, 21ur-673,
21ur-6736, 21ur-6793, 21ur-6898, 21ur-7009, 21ur-7143, 21ur-7204, 21ur-7234, 21ur-7265, 21ur-7304, 21ur-7318, 21ur-735, 21ur-7385, 21ur-7402, 21ur-7484, 21ur-7490, 21ur-7504, 21ur-7554, 21ur-7600, 21ur-7680, 21ur-7749, 21ur-7810, 21ur-7825, 21ur-7860, 21ur-7892, 21ur-7907,
21ur-7991, 21ur-8099, 21ur-8108, 21ur-8177, 21ur-8200, 21ur-8209, 21ur-8258, 21ur-8297, 21ur-8401, 21ur-8450, 21ur-8477, 21ur-8564, 21ur-8573, 21ur-8587, 21ur-8627, 21ur-8641, 21ur-865, 21ur-8653, 21ur-874, 21ur-8796, 21ur-8844, 21ur-8851, 21ur-8859, 21ur-8870, 21ur-8889,
21ur-8976, 21ur-9015, 21ur-9042, 21ur-9115, 21ur-9242, 21ur-9418, 21ur-944, 21ur-9475, 21ur-9606, 21ur-9614, 21ur-9628, 21ur-9650, 21ur-9766, 21ur-9818, 21ur-982, 21ur-9826, 21ur-9930, aagr-2, aak-2, aakb-2, aakg-4, aakg-5, aars-2, aat-3, aat-4,
abce-1, abcf-2, abcf-3, abhd-11.2, abhd-12, abhd-3.2, abhd-5.2, abtm-1, acdh-13, acdh-9, acin-1, acl-1, acl-2, acl-6, aco-2, acox-1.1, acox-3, acs-19, acs-21, act-1, act-2, act-5, acy-1, adah-1, adbp-2,
adh-1, adr-1, aex-1, aex-4, aex-5, agef-1, agl-1, ags-3, agt-2, AH9.7, aha-1, ahcy-1, ahsa-1, aip-1, aipl-1, air-1, air-2, aka-1, akap-1, akap-17A, akt-2, alg-1, alg-2, alg-5, algn-10,
algn-13, algn-14, algn-5, algn-6, alh-1, alh-12, alh-4, alh-9, allo-1, aly-2, ama-1, angl-1, ani-1, ani-3, anr-43, anr-45, anr-58, ant-1.1, apb-1, apg-1, app-1, aps-1, aps-2, aps-3, aqp-10,
aqp-11, aqp-9, arf-6, ari-1.4, arid-1, arp-1, arp-11, arrd-19, arrd-20, arrd-21, arrd-3, arrd-7, arv-1, arx-3, arx-5, arx-6, arx-7, asb-2, asg-2, ash-2, asna-2, aspm-1, atad-3, atf-4, atf-7,
atfs-1, atg-16.1, atg-18, atg-3, atg-9, athp-1, atl-1, atm-1, atp-1, atp-2, atp-3, atp-5, attf-2, attf-3, atx-2, ave-1, B0024.11, B0035.15, B0035.19, B0035.3, B0041.8, B0041.9, B0205.9, B0207.6, B0212.t1,
B0228.t1, B0250.15, B0250.19, B0272.3, B0272.4, B0280.21, B0280.22, B0280.9, B0285.3, B0303.4, B0303.7, B0334.12, B0336.14, B0336.16, B0348.10, B0350.73, B0350.t1, B0361.11, B0361.13, B0393.10, B0393.12, B0412.6, B0412.7, B0432.10, B0457.2,
B0464.6, B0464.9, B0491.11, B0491.6, B0491.t1, B0491.t2, B0495.9, B0511.12, B0511.17, B0524.6, baf-1, bag-1, bath-36, bath-38, bath-40, bath-41, bath-42, bath-5, bckd-1A, bcl-7, bed-1, bet-2, bigr-1, bir-1, bir-2,
bli-6, blmp-1, blos-4, bmk-1, bmy-1, bop-1, brc-1, brd-1, bre-4, bre-5, btb-17, btb-21, btb-4, btb-9, btbd-10, btf-1, bub-1, bub-3, C01A2.10, C01B10.3, C01B10.48, C01B10.9, C01C4.5, C01F6.15, C01G10.10,
C01G10.7, C01G10.9, C01G12.12, C01G8.10, C02B10.4, C02B4.3, C02B4.8, C02B4.t1, C02B4.t2, C02F12.t1, C02F4.9, C02F5.10, C03A3.8, C03A3.t1, C03B1.13, C03B1.16, C03H12.1, C03H5.3, C03H5.5, C04A11.2, C04A11.t1, C04A2.11, C04A2.16, C04A2.t1, C04C11.8,
C04E7.7, C04E7.t1, C04G6.12, C05B10.19, C05B10.21, C05C10.3, C05D2.16, C05D2.17, C05G5.7, C05G6.t1, C05H8.3, C06A1.4, C06A1.9, C06A12.19, C06A5.3, C06A6.14, C06A6.2, C06B3.6, C06B3.7, C06B8.15, C06B8.7, C06B8.t3, C06E4.16, C06E4.20, C06E4.4,
C06E4.6, C06E4.t1, C06G1.t1, C06G4.t1, C07A12.19, C07A12.9, C07A9.14, C07D8.6, C07E3.9, C07H6.2, C07H6.9, C08D8.3, C08D8.6, C08E8.12, C08F8.13, C08F8.9, C08H9.16, C09B7.2, C09E7.7, C09E8.1, C09G1.2, C09G5.7, C09G9.1, C09H10.11, C09H10.13,
C09H10.5, C10C6.8, C10F3.15, C10G11.6, C10G8.9, C11D2.4, C11G10.3, C11G10.t1, C12C8.5, C12C8.8, C12C8.t3, C12C8.t5, C13B4.1, C13B4.5, C13B4.t1, C13G3.6, C13G3.8, C14A11.9, C14A4.6, C14B9.10, C14B9.13, C14B9.14, C14B9.15, C14B9.t1, C14B9.t2,
C14C10.8, C14F11.14, C14F11.26, C14F11.29, C14F11.31, C14F11.t1, C14F5.10, C14F5.11, C15C6.3, C15C6.5, C15C6.t1, C15F1.14, C15H11.11, C16A11.2, C16A3.11, C16A3.15, C16B8.t2, C16B8.t3, C16C10.4, C16C8.t1, C16C8.t2, C16D9.10, C16D9.11, C16D9.13, C17C3.22,
C17C3.23, C17F4.7, C17G10.12, C17G10.14, C17H12.2, C17H12.32, C17H12.35, C17H12.5, C17H12.8, C18A11.1, C18A11.13, C18A11.t1, C18A11.t2, C18A3.12, C18A3.14, C18B2.4, C18C4.17, C18D11.3, C18D4.6, C18E9.5, C18F10.7, C18H7.16, C23G10.7, C24D10.4, C24D10.47,
C24D10.6, C24F3.2, C24F3.7, C24G6.10, C24G6.12, C24G6.8, C24H10.2, C24H11.13, C24H11.2, C24H11.t1, C24H12.4, C25A1.1, C25A1.15, C25A1.16, C25A11.2, C25F6.10, C25F6.12, C25F6.15, C25F6.23, C25F6.6, C25F6.t4, C25F9.10, C25F9.6, C26B2.12, C26B2.7,
C26C6.12, C26D10.3, C26D10.4, C26F1.13, C26F1.14, C26F1.3, C27A12.4, C27A2.10, C27A2.t1, C27C12.1, C27C12.4, C27F2.10, C27F2.9, C27H5.9, C27H6.5, C28A5.11, C28A5.12, C28A5.7, C28A5.9, C28A5.t2, C28G1.2, C28G1.9, C28G1.t1, C29A12.1, C29E4.12,
C29E4.13, C29E4.15, C29F3.7, C29F7.t2, C30B5.2, C30C11.14, C30E1.9, C30F12.2, C30G12.9, C31E10.5, C31E10.6, C32D5.11, C32F10.4, C33A12.19, C33A12.3, C33A12.4, C33B4.4, C33G3.12, C33G3.t2, C34B7.1, C34C12.2, C34C12.8, C34D10.1, C34D4.4, C34E10.10,
C34F11.10, C34F6.18, C34F6.7, C34G6.12, C34G6.13, C35A11.4, C35B8.6, C35D10.18, C36A4.12, C36B1.16, C36E6.2, C36E8.11, C37A2.8, C37A2.t1, C37A5.12, C37A5.7, C37C3.16, C37C3.2, C37C3.9, C37H5.15, C37H5.16, C37H5.5, C38C6.9, C38C6.t1, C39D10.1,
C39D10.14, C39D10.t1, C39E9.12, C39F7.5, C39F7.7, C39H7.4, C40C9.9, C40C9.t2, C40H1.11, C40H1.7, C40H5.13, C40H5.t1, C41C4.11, C41C4.15, C41C4.9, C41D11.3, C42C1.12, C42D4.13, C42D4.17, C42D4.18, C42D8.14, C42D8.t1, C43G2.25, C43G2.26, C43G2.30,
C43G2.t1, C45B11.8, C45B11.9, C45B2.6, C45G9.11, C45G9.2, C46C2.12, C46C2.8, C46F11.4, C47C12.8, C47D12.2, C47E8.4, C47G2.3, C47G2.4, C47G2.6, C48C5.t2, C49A9.10, C49A9.4, C49A9.6, C49C3.21, C49C3.9, C49F8.10, C49H3.15, C50B6.3, C50E3.5,
C50F4.4, C51F7.3, C51F7.4, C52B9.16, C52E12.t1, C52E2.2, C52E4.14, C52E4.7, C52E4.8, C52G5.t1, C53B4.3, C53B7.8, C53C7.t1, C53C7.t2, C53H9.2, C53H9.3, C54C6.9, C54D10.10, C54E4.10, C54E4.5, C54G10.1, C54G4.16, C54G7.11, C55A6.1, C55A6.10,
C56A3.4, C56A3.5, C56C10.14, C56C10.15, C56E10.3, cacn-1, calf-1, calu-2, cap-1, cap-2, capg-1, capg-2, cars-1, cars-2, cash-1, cav-2, cbl-1, cbp-1, cbpl-1, ccar-1, ccch-1, ccch-3, ccdc-12, ccdc-47, ccf-1,
ccm-3, cct-1, cct-2, cct-5, cct-6, cct-7, cct-8, ccz-1, cdc-14, cdc-37, cdc-48.1, cdc-6, cdc-7, cdc-73, cdgs-1, cdk-1, cdk-11.2, cdk-12, cdk-2, cdk-5, cdk-7, cdk-9, cdkr-3, cdl-1, cdt-1,
cdt-2, cebp-1, cebp-2, cec-1, ced-5, ced-9, cee-1, ceh-38, ceh-39, ceh-92, cel-1, cept-2, cert-1, cest-5.1, cey-2, cfim-1, cfim-2, cgh-1, cgt-2, chaf-1, chaf-2, chch-3, chd-7, chil-24, chin-1,
chk-1, chmp-7, chst-1, ciao-1, ciao-2B, cic-1, cids-2, cisd-3.1, cisd-3.2, citk-1, citk-2, ckb-4, ckc-1, cku-80, clc-1, clc-13, clc-14, clc-15, clec-104, clec-126, clec-143, clec-150, clec-205, clec-241, clec-41,
clec-42, clec-43, clec-51, clec-53, clec-57, clec-72, clec-78, clec-87, clh-5, clic-1, clip-1, clp-2, clpp-1, cls-2, cls-3, clsp-1, clu-1, cmd-1, cmt-1, cmtr-1, cmtr-2, cnb-1, cnk-1, cnnm-2, cnt-1,
coa-3, coa-4, coel-1, cogc-2, cogc-3, cogc-4, cogc-6, cogc-8, coh-3, col-117, col-185, col-2, col-3, col-38, col-63, col-71, col-72, col-8, com-1, copa-1, copb-2, copd-1, cope-1, copg-1, copz-1,
coq-1, coq-5, cor-1, cox-10, cox-14, cox-4, cox-5A, cox-5B, cox-6A, cox-6B, cox-6C, cpf-1, cpf-2, cpg-8, cpi-2, cpn-3, cpna-3, cpr-3, cpr-4, cpr-9, cpsf-1, cpt-2, cpz-1, cpz-2, cra-1,
crb-3, crh-1, cri-3, crn-1, crt-1, csa-1, csb-1, csc-1, csn-1, ctf-4, ctf-8, ctnb-1, ctsa-1.2, cul-3, cul-4, cup-14, cup-2, cup-5, cwc-15, cwf-19L1, cwf-19L2, cyb-1, cyb-3, cyc-1, cyc-2.1,
cye-1, cyk-3, cyk-4, cyl-1, cyld-1, cyn-1, cyn-10, cyn-11, cyn-15, cyn-3, cyn-4, cyn-7, cyn-8, cyp-13A1, cyp-33A1, cyp-33C4, cyp-33C5, cyp-33C6, cyp-33C7, cyp-33E3, cyp-35A2, cyp-37B1, cyp-43A1, cysl-3, czw-1,
D1005.10, D1005.4, D1007.20, D1007.22, D1009.t2, D1022.4, D1046.11, D1046.2, D1046.6, D1046.t1, D1053.2, D1054.18, D1054.23, D1065.8, D1069.3, D1073.2, D1073.3, D1086.3, D2005.4, D2021.5, D2021.6, D2024.4, D2030.2, D2096.14, daao-1,
dad-1, daf-10, daf-15, daf-18, daf-31, dagl-2, dao-4, dao-5, dap-1, dbt-1, DC2.5, dcaf-1, dcaf-13, dcn-1, dcp-66, ddp-1, ddx-15, ddx-17, ddx-19, ddx-23, ddx-46, dgat-2, dhc-3, dhhc-10, dhhc-4,
dhhc-7, dhhc-9, dhrs-4, dhs-1, dhs-11, dhs-2, dhs-25, dhs-3, dhs-8, dhs-9, dib-1, did-2, dif-1, din-1, dkc-1, DL2.1, DL2.2, dlc-1, dld-1, dli-1, dlst-1, dna-2, dnbp-1, dnc-1, dnc-2,
dnc-3, dnj-1, dnj-10, dnj-11, dnj-12, dnj-13, dnj-14, dnj-19, dnj-22, dnj-23, dnj-28, dnj-29, dnj-5, dnj-9, dnsn-1, dock-11, dog-1, dohh-1, dot-1.1, dpf-3, dph-2, dph-3, dpl-1, dpm-3, dpsm-1,
dpy-22, dpy-23, dpy-26, dpy-27, dpy-30, drh-2, drr-2, dscc-1, dsh-2, dus-2, dut-1, dvc-1, dxbp-1, DY3.8, dyn-1, E01B7.2, E01G4.7, E02D9.1, E02H1.1, E03E2.2, E03E2.t1, E03E2.t3, E03H4.8, E03H4.9, E04F6.6,
eaf-1, ears-2, eas-1, ech-1.2, ech-5, eco-1, ecps-1, ect-2, edc-4, eef-1A.1, eef-1A.2, eef-1B.1, eef-1B.2, eef-1G, eef-2, eel-1, eelo-1, eelo-2, efl-1, efr-3, eftu-2, egg-5, egl-13, egl-30, egl-4,
egl-44, egli-1, ego-2, ehs-1, eif-1, eif-1.A, eif-2Balpha, eif-2Bbeta, eif-2Bdelta, eif-2Bgamma, eif-2gamma, eif-3.B, eif-3.C, eif-3.D, eif-3.E, eif-3.G, eif-3.H, eif-3.I, eif-3.J, eif-6, ekl-1, ekl-4, ekl-6, elb-1, elo-2,
elof-1, elpc-2, elt-2, emb-1, emb-27, emb-4, emb-5, emb-8, emc-6, emr-1, enee-1, enpl-1, enu-3.1, enu-3.2, eor-2, epc-1, epg-5, epg-6, epg-7, epg-8, epn-1, erfa-1, erfa-3, ergi-3, erh-1,
eri-5, erm-1, ess-2, etfb-1, etr-1, ets-6, evl-14, evl-18, exc-13, exo-1, exoc-7, exos-2, exos-3, exos-4.1, exos-8, exos-9, F01D4.5, F01D5.12, F01D5.14, F01G12.15, F01G12.t1, F01G4.4, F01G4.6, F02C12.1, F02C12.3,
F02D10.14, F02E9.1, F02E9.3, F02E9.5, F02H6.72, F02H6.t1, F07A11.5, F07C3.9, F07E5.5, F07H5.5, F08A7.1, F08B6.1, F08B6.6, F08F3.12, F08F3.8, F08G12.3, F08G2.12, F08G2.13, F08G2.17, F08G2.5, F08H9.11, F09A5.11, F09B9.7, F09B9.t1, F09C6.16,
F09C8.1, F09C8.2, F09E10.10, F09E10.14, F09E5.10, F09E5.11, F09E5.18, F09E5.22, F09E5.3, F09E5.8, F09E5.9, F09F7.6, F09G2.14, F09G2.2, F10C1.16, F10C1.17, F10C1.18, F10C1.t1, F10C1.t2, F10D2.8, F10D7.5, F10E7.5, F10E9.11, F10E9.4, F10E9.5,
F10E9.7, F10G7.9, F11A1.t2, F11A10.9, F11A6.15, F11A6.3, F11G11.5, F11H8.6, F12A10.8, F12D9.t2, F12D9.t4, F12F6.11, F12F6.13, F12F6.14, F12F6.17, F13A7.11, F13A7.12, F13A7.14, F13B12.1, F13B12.3, F13D11.7, F13G3.10, F13H8.2, F14B4.t1, F14B6.6,
F14B8.t1, F14F7.6, F14F7.t1, F14H8.8, F15B9.14, F15B9.t1, F15D3.t1, F15G9.8, F15G9.t1, F15G9.t2, F16B12.6, F16B4.4, F16G10.6, F17A2.t1, F17C11.15, F17C11.21, F17C11.24, F17C11.4, F17C8.10, F17E5.2, F17H10.1, F17H10.8, F17H10.t1, F18C5.13, F18C5.t1,
F18H3.4, F18H3.7, F19B10.1, F19B10.13, F19B2.5, F19B6.1, F19C6.11, F19C6.2, F19F10.11, F19G12.4, F19G12.8, F20D12.10, F20D12.12, F20H11.4, F21C10.10, F21C3.7, F21C3.t1, F21D5.7, F21F8.6, F22A3.11, F22A3.13, F22A3.17, F22B3.16, F22D6.14, F22E12.10,
F22E12.9, F22E5.17, F22E5.21, F22E5.9, F22F1.6, F22F1.9, F22F1.t7, F22G12.4, F22G12.t1, F23F12.13, F25B4.4, F25D1.11, F25D1.5, F25D7.11, F25D7.9, F25E5.1, F25F2.1, F25F6.2, F25F6.3, F25F6.4, F25F6.t1, F25F6.t2, F25G6.9, F25H2.15, F25H2.4,
F25H8.2, F25H9.7, F26D10.23, F26D11.12, F26D11.13, F26E4.14, F26E4.16, F26F12.11, F26F12.15, F26F12.3, F26F2.7, F26F4.14, F26F4.9, F26G1.1, F27C1.16, F27C1.17, F27C1.2, F27D4.4, F27D4.7, F28B1.10, F28B1.13, F28C1.1, F28C1.12, F28C10.3, F28C6.11,
F28D1.13, F28F5.t1, F28F8.12, F28F8.9, F28F8.t2, F28F8.t3, F28H6.7, F28H6.9, F28H6.t1, F29A7.3, F29A7.6, F29B9.11, F29C4.12, F29C4.9, F29C4.t1, F29D10.6, F29D10.7, F29G9.10, F30A10.9, F30H5.4, F31A3.3, F31A3.7, F31B12.3, F31B12.6, F31B12.t1,
F31D4.2, F31E3.10, F31E8.12, F31E8.13, F31E8.17, F31E8.20, F31E8.8, F31F7.5, F31F7.6, F32A11.1, F32A5.8, F32A6.12, F32A6.t1, F32B4.t1, F32B5.9, F32D8.12, F32D8.13, F32D8.14, F32D8.5, F32D8.7, F32E10.10, F32H2.10, F33C8.7, F33C8.9, F33G12.t1,
F33H2.2, F33H2.3, F33H2.8, F35A5.8, F35B12.10, F35B12.12, F35B12.13, F35C11.4, F35D11.4, F35F10.1, F35F11.4, F35G12.7, F35G2.3, F35H8.10, F35H8.t1, F36A2.7, F36A2.9, F36D3.1, F36G9.4, F36H1.13, F37A4.1, F37A4.2, F37A8.7, F37F2.2, F37F2.4,
F38A1.8, F38A5.2, F38A6.6, F38A6.7, F38B7.15, F38B7.16, F38B7.3, F38E1.6, F38E11.10, F38E11.14, F38E11.25, F38E11.9, F38E9.8, F38G1.t2, F38H4.16, F39B2.14, F39B2.3, F39D8.3, F39G3.3, F39H11.1, F40B5.2, F40F11.3, F40F11.5, F40F11.6, F40F4.7,
F40F8.1, F40F8.11, F40F8.5, F41A4.3, F41A4.t1, F41D9.t3, F41H10.4, F42A10.5, F42F12.14, F42F12.t1, F42G4.6, F42H10.2, F43A11.8, F43C11.14, F43C11.6, F43C11.7, F43D2.7, F44A2.10, F44A2.t1, F44B9.11, F44B9.8, F44E2.7, F44E2.8, F44E2.9, F44E5.14,
F44E5.4, F44E5.5, F44E7.13, F44E7.17, F44E7.4, F44E7.5, F44E7.9, F45B8.9, F45E4.6, F45H7.11, F46A8.1, F46B6.15, F46F2.12, F46F2.9, F46F3.10, F46F3.14, F46F3.6, F46G11.19, F46G11.t1, F46G11.t2, F46H5.2, F47B7.10, F47B7.2, F47B8.17, F47B8.3,
F47B8.4, F47C8.4, F47D12.9, F47F6.13, F47F6.15, F47G4.9, F47G6.t1, F48A11.4, F48B9.8, F48C1.6, F48C11.6, F48E8.8, F48F7.6, F48G7.10, F49C12.9, F49D11.12, F49D11.13, F49D11.t1, F49D11.t2, F49H6.16, F49H6.5, F49H6.8, F52B10.13, F52B10.15, F52C12.2,
F52C9.10, F52C9.t1, F52D10.12, F52D10.7, F52E10.7, F52E10.t5, F52H2.10, F52H2.14, F52H2.3, F52H2.t1, F52H2.t2, F53C11.5, F53C3.6, F53E10.1, F53E10.6, F53F10.7, F53F8.5, F53G12.12, F53G12.16, F53H1.3, F53H1.4, F53H2.3, F53H4.4, F54C4.4, F54C9.12,
F54C9.14, F54C9.16, F54C9.17, F54C9.9, F54D10.5, F54D11.4, F54D5.18, F54D5.22, F54D5.9, F54D8.6, F54D8.7, F54E2.1, F54E7.10, F54E7.11, F54F2.13, F54H12.9, F55A11.1, F55A11.10, F55A11.11, F55A11.13, F55A3.7, F55A4.4, F55C10.8, F55C5.12, F55F10.1,
F55F3.6, F55F3.8, F55F3.t2, F55F8.3, F55G7.1, F55G7.6, F55G7.t2, F55H12.3, F55H12.7, F56A8.3, F56B3.11, F56B3.3, F56C11.3, F56C3.7, F56C3.t1, F56C9.10, F56D2.2, F56D5.4, F56F3.10, F56F3.11, F56F3.t1, F56G4.6, F56H11.11, F56H9.2, F57A10.2,
F57A8.1, F57B10.17, F57B9.1, F57C2.5, F57C9.4, F57F5.7, F57F5.t1, F57G12.1, F57G12.6, F58A4.6, F58A6.1, F58A6.12, F58B3.6, F58D5.t1, F58E6.17, F58F12.1, F58G1.11, F58G1.12, F58H1.6, F59A2.5, F59A3.14, F59A3.7, F59A6.11, F59A7.8, F59B1.2,
F59B1.6, F59B1.8, F59C12.10, F59C12.11, F59C12.7, F59C12.9, F59C12.t2, F59C12.t3, F59C6.15, F59C6.18, F59C6.19, F59E12.14, F59F4.3, fah-1, fahd-1, famh-136, fan-1, farl-11, fars-1, fat-3, fat-4, fau-1, fbp-1, fbxa-128, fbxa-136,
fbxa-138, fbxa-145, fbxa-146, fbxa-158, fbxa-190, fbxa-24, fbxa-3, fbxa-33, fbxa-4, fbxa-54, fbxa-59, fbxa-60, fbxa-63, fbxa-90, fbxb-58, fbxb-85, fbxb-88, fbxc-19, fbxc-23, fbxc-29, fbxc-33, fbxc-44, fbxl-2, fbxl-3, fcd-2,
fce-2, fdx-2, fem-2, fib-1, figl-1, fipp-1, fipr-17, fkb-1, fkb-2, fkb-6, fkb-7, fld-1, fmo-5, fncm-1, fnta-1, frg-1, frl-1, frm-10, frm-4, frpr-14, ftt-2, fubl-2, fum-1, fust-1, fzy-1,
gad-1, gakh-1, garr-1, gbas-1, gbf-1, gbh-1, gbh-2, gcn-1, gcn-2, gcna-1, gcy-28, gcy-33, gda-1, gei-14, gei-6, ges-1, gex-3, gex-4, gfi-3, gfl-1, gfm-1, gid-1, gid-7, git-1, gldi-1,
gldi-8, gldr-2, glel-1, glit-1, gln-4, glo-4, glp-4, glr-6, glrx-10, glt-3, gly-5, gly-7, gly-9, gmn-1, gmpr-1, gmps-1, gna-1, gob-1, golg-4, gpa-1, gpap-1, gphr-1, gpr-1, gpr-2, grk-1,
grld-1, grp-1, gsox-1, gsp-2, gsr-1, gss-1, gst-20, gst-27, gst-33, gst-38, gst-42, gst-43, gst-44, gsy-1, gtbp-1, gtsf-1, H01M10.1, H06A10.3, H06A10.t1, H06I04.11, H06I04.12, H06I04.13, H06I04.3, H06I04.8, H06I04.9,
H08J11.11, H08J11.13, H08J11.t3, H08J11.t4, H08J11.t5, H09I01.2, H09I01.4, H12I13.5, H14A12.8, H14E04.2, H20J04.6, H35B03.2, H35N09.2, H35N09.3, H35N09.t1, H35N09.t2, H41C03.3, hacd-1, hach-1, haf-2, haf-3, haf-6, har-1, hasp-1, hat-1,
hcf-1, hcp-1, hcp-2, hcp-3, hcp-4, hcp-6, hda-11, hda-6, hel-1, hex-3, hgap-1, hgo-1, hil-7, him-10, him-17, hinf-1, hint-3, hip-1, hira-1, his-24, his-37, his-67, his-68, hlh-30, hmg-1.1,
hmg-20, hmg-4, hmg-6, hmgr-1, hmgs-1, hmit-1.1, hphd-1, hpo-11, hpo-12, hpo-18, hpo-29, hpo-8, hpo-9, hpr-17, hpr-9, hrpa-1, hrpf-1, hrpf-2, hrpk-1, hrpr-1, hrpu-1, hrpu-2, hsp-1, hsp-110, hsp-3,
hsp-6, hsp-60, hsp-90, hsr-9, hst-1, hst-2, htz-1, hut-1, hxk-2, hxk-3, hyls-1, icd-1, icd-2, icln-1, icp-1, idh-2, idha-1, idhb-1, idhg-1, ifbp-1, ifc-1, ifc-2, ife-2, ife-3, ifet-1,
iff-1, iff-2, ifg-1, ifp-1, ift-43, ift-81, ify-1, iglr-2, ile-1, ile-2, ilkp-1, ima-1, ima-2, imb-1, imb-3, immp-1, immt-1, imp-2, imp-3, impt-1, ins-35, ins-39, intk-1, ints-1, ints-11,
ints-2, ints-4, ints-5, ints-6, ints-8, ints-9, inx-12, inx-13, ipla-3, ipla-6, ire-1, irg-3, irg-7, iscu-1, isw-1, isy-1, itsn-1, ivns-1, jhdm-1, jmjc-1, jmjd-1.2, jmjd-4, jtr-1, jun-1, K01D12.18,
K01G5.10, K01G5.11, K02A11.7, K02A4.4, K02A4.9, K02A4.t1, K02A6.3, K02C4.2, K02C4.7, K02C4.8, K02D10.4, K02D7.8, K02D7.t1, K02F2.11, K02F3.2, K02H8.6, K03B8.18, K03B8.t1, K03C7.11, K03H1.7, K04A8.t2, K04B12.2, K04B12.8, K04C2.10, K04C2.11,
K04C2.2, K04C2.8, K04C2.9, K04C2.t1, K04C2.t2, K04C2.t3, K04D7.17, K04F10.1, K04F10.3, K04F10.7, K04G7.1, K05C4.2, K05C4.7, K05F1.6, K05F6.10, K05G3.t1, K06A4.13, K06A4.t1, K06H7.2, K06H7.7, K07A1.13, K07A1.19, K07A1.t1, K07A9.5, K07B1.7,
K07C10.2, K07C10.5, K07C10.6, K07C10.t1, K07C11.11, K07C5.11, K07C5.13, K07C5.3, K07D4.1, K07D4.2, K07E3.4, K07E8.13, K07E8.7, K07H8.14, K08B12.6, K08B5.5, K08B5.t1, K08D10.13, K08D12.3, K08D8.4, K08E7.11, K08E7.12, K08E7.t1, K08F11.6, K08F11.7
